hsa-miR-3156-5p
Homo sapiens, Harmonizome dataset TargetScan Predicted Nonconserved microRNA Targets

Link: http://www.targetscan.org/cgi-bin/targetscan/vert_70/targetscan.cgi?mirg=hsa-miR-3156-5p
Set type: microRNA
Association: target gene-microRNA associations predicted using nonconserved miRNA seed sequences
Measurement: association by computational motif search

Genes (292):
PML, SP100, SLC35A4, PLAG1, RASSF2, CHAC2, SF3A1, ZNF711, SLAMF6, DIPK2A, TTLL3, ARPC4-TTLL3, FAM149B1, COQ6, TSR2, BRIX1, MINDY3, RPL15, TRAPPC2, HCN1, H2BC21, BTNL8, GBP5, HRH4, POLR3G,
TRIM52, OPA3, FREM3, C10orf88, CFAP68, MYSM1, C3orf38, SPATA6L, CDC42, TRNT1, LHFPL2, ETS2, SACM1L, SCMH1, GDPD1, ADORA3, RAMAC, LY75, ASPH, DRC8, RPP38-DT, VASH2, PDE3B, APCS, MS4A1,
FAM13A, WDR35, CNOT7, SPIN1, STX11, SLC44A1, ZNF273, LYZ, LGSN, RBM5, MACO1, MATCAP2, IL12B, KLHL4, ANKRD17, CIP2A, MED20, TOP2A, GCNT4, ZNF594, TFCP2, ADGRG2, HSDL2, BCL2L13, UBE2W,
MYRIP, MCTP2, TBC1D1, SERPINB7, KCND2, TPMT, ZDHHC3, ATRX, MTARC2, CFAP97, CLK1, GRHL1, KLRK1, TAT, IFT74, KLRC4-KLRK1, VEPH1, ZBTB46, PAK1IP1, SECISBP2L, RTKN2, BCDIN3D, ATP10D, GNA14, MACF1,
NRG4, MEP1A, COMMD3-BMI1, FNBP4, CUL4B, SCN2A, KRTAP4-12, DGKB, POFUT4, HPSE, TRIP13, SNAP29, ZBTB10, ZNF559, BMI1, ZNF92, SLC16A14, SLC6A15, CLMN, KAZALD1, PIK3R1, BRD8, CFAP107, ACBD3, EIF2B2,
CSMD3, FAM177B, SNX31, RBM44, EPM2A, C6orf58, MAT1A, HNRNPL, KCNV1, KCNMB2, C15orf61, ZSWIM3, VAMP7, CCND2, ACO2, POLH, EPPIN, MCCC2, PDS5B, BRIP1, ATP6V1C2, EPB41L4B, L3MBTL4, STXBP4, TMOD2,
PDZRN3, DNAJB9, VCF1, WTIP, NEK5, MB21D2, PTPN13, HDX, OOEP, ZNF419, FAM114A2, TEX10, CEP170, TPRG1, LTBP1, DPYS, UBE3D, ZNF43, KCNMB4, ATP2C1, CCR5, ABCB10, WWOX, CDC25A, INSIG2,
TSPAN7, SLC1A3, BTG1, EBP, UPK1A, CD109, SANBR, FANCA, DCAF12, SUB1, ING3, CALML4, FGFR1OP2, ZNF611, CPB1, CLDN1, ERI1, COBL, HPS3, PHF20L1, NIPSNAP3A, RELN, MORF4L1, ZNF254, ZDBF2,
MAPK14, UBE2V2, SDHB, CENPS-CORT, ACLY, ZNF736, GNB4, CORT, TAF9B, ZNF569, ALG2, RHOBTB1, AXL, AHSA2P, ZNF750, RIF1, SHMT2, ARID5B, TRDN, FGF13, IQGAP3, SMAGP, MGA, TCEA1, BPI,
DIRC1, SYT4, C12orf60, TYMSOS, NF1, GBP3, ARHGEF7, TEX56P, SERPINB5, PHF5A, IL10RA, TMEM248, CYP20A1, FBXO22, ELOC, UBR5, TMEM50A, GFI1, RNF11, NSG1, MAN1A2, LIX1, SRPK1, ZNF93, CRYGS,
ADRB1, APOBEC3B, APOBEC3A, APOBEC3G, PDK1, GBP1, PPP1R3C, TFPI, ELOVL4, SPAST, PPP2R5A, CITED2, UBE2G1, SNX24, AKAP8, SYNC, ANKRD12, MRPL50, RB1CC1, SGO1, REST, LRP2BP, SUSD5, TMEM25, CNKSR2,
CBX3, CASP8, ELAPOR1, SPINT2, CHM, CEP68, TERF1, RBM47, SEC24B, STX7, L2HGDH, ZNF678, HIP1, C9orf72, THPO, OLFM1, ADAMTS14
